Organism: Mus musculus
Source: Rat Genome Database disease ontology annotations
Evidence codes: IAGP association of genotype and phenotype; ISO sequence orthology

Genes annotated directly (2):
- Fkbp10 (FK506 binding protein 10): ISO from ClinVar PMID:16199547
- Plod2 (procollagen lysine, 2-oxoglutarate 5-dioxygenase 2): IAGP from MouseDO; ISO from ClinVar PMID:22689593

Disease: Bruck syndrome
A syndrome characterized by a combination of multiple joint contractures and osteogenesis imperfecta.
Identifier: DOID:0060231
Synonyms: osteogenesis imperfecta with congenital joint contractures
Parent terms: is a arthrogryposis multiplex congenita; is a osteogenesis imperfecta; is a syndrome
Child terms with annotated genes: Bruck Syndrome 2 (1); Bruck Syndrome 1 (1)
